Organism: Mus musculus
Source: MSigDB 2026.2.Mm, Mammalian Phenotype Ontology

Members (17):
Apc, Chrd, Crkl, Dkk1, Flvcr1, Foxh1, Gjb2, Gldc, Gpc3, Hat1, Lpar4, Ndst1, Nubp2, Otx2, Pgap1, Smad2, Zic5

Set: MP_ABSENT_MANDIBLE
missing the lower bony framework of the mouth where the inferior teeth are held
Exact source: MP:0000087
